# acromesomelic dysplasia, Maroteaux type

Organism: Mus musculus
Source: Alliance of Genome Resources disease annotations
Evidence codes: IEA electronic annotation; TAS traceable author statement

An acromesomelic dysplasia that has material basis in homozygous or compound heterozygous mutation in the NPR2 gene, which encodes natriuretic peptide receptor B, on chromosome 9p13.

Associated genes (1):
- Npr2 (natriuretic peptide receptor 2): implicated via orthology, IEA based on NPR2 (Hsa) | implicated, TAS (Npr2<slw>) PMID:17728275

Identifier: DOID:0080050
Synonyms: acromesomelic dwarfism Maroteux type; acromesomelic dysplasia 1; acromesomelic dysplasia 1, Maroteaux type; AMD1; AMDM; St. Helena dysplasia
Parent terms: is a autosomal recessive disease; is a spinal disease; is a acromesomelic dysplasia
